metanephric mesenchyme development
Homo sapiens, miEAA, miRPathDB GO Biological process mature

microRNAs (15):
hsa-miR-125a-5p, hsa-miR-145-5p, hsa-miR-146a-5p, hsa-miR-185-5p, hsa-miR-203a-3p, hsa-miR-21-5p, hsa-miR-212-3p, hsa-miR-224-5p, hsa-miR-33b-5p, hsa-miR-34a-3p, hsa-miR-34a-5p, hsa-miR-34c-5p, hsa-miR-451a, hsa-miR-494-3p, hsa-miR-605-5p
